# MP_ABNORMAL_EXCITATORY_SYNAPSE_MORPHOLOGY

Organism: Mus musculus
Source: MSigDB 2026.2.Mm, Mammalian Phenotype Ontology

any structural anomaly of a synapse in which an action potential in the presynaptic cell increases the probability of an action potential occurring in the postsynaptic cell

Members (18):
- Ank2 (ankyrin 2, brain)
- Arhgef9 (CDC42 guanine nucleotide exchange factor 9)
- Atp6v0a1 (ATPase, H+ transporting, lysosomal V0 subunit A1)
- C1ql3 (C1q-like 3)
- Fmr1 (fragile X messenger ribonucleoprotein 1)
- Grm6 (glutamate receptor, metabotropic 6)
- Kctd13 (potassium channel tetramerisation domain containing 13)
- Kndc1 (kinase non-catalytic C-lobe domain (KIND) containing 1)
- Lrfn4 (leucine rich repeat and fibronectin type III domain containing 4)
- Prickle1 (prickle planar cell polarity protein 1)
- Prrt2 (proline-rich transmembrane protein 2)
- Ptprt (protein tyrosine phosphatase receptor type T)
- Rbfox3 (RNA binding protein, fox-1 homolog (C. elegans) 3)
- Rnf13 (ring finger protein 13)
- Shank2 (SH3 and multiple ankyrin repeat domains 2)
- Snap91 (synaptosomal-associated protein 91)
- Susd4 (sushi domain containing 4)
- Washc4 (WASH complex subunit 4)

Exact source: MP:0020357
